# low grade glioma

Organism: Rattus norvegicus
Source: Rat Genome Database disease ontology annotations
Evidence codes: ISO sequence orthology

A cell type benign neoplasm that has material basis in glial cells (astrocytes, oligodendrocytes or ependymocytes).

Genes annotated directly (3):
- Braf (B-Raf proto-oncogene, serine/threonine kinase): ISO from ClinVar PMID:20156809
- Brca2 (BRCA2, DNA repair associated): ISO from ClinVar PMID:20589654
- Fgfr1 (Fibroblast growth factor receptor 1): ISO from ClinVar PMID:23817572

Further genes annotated to more specific terms (25):
- Bcorl1 (BCL6 co-repressor-like 1)
- Cacna1a (calcium voltage-gated channel subunit alpha1 A)
- Cbl (Cbl proto-oncogene)
- Crebbp (CREB binding lysine acetyltransferase)
- Dnmt3a (DNA methyltransferase 3 alpha)
- Eif1ax (eukaryotic translation initiation factor 1A, X-linked)
- Flcn (folliculin)
- H3f3a (H3.3 histone A)
- Irf4 (interferon regulatory factor 4)
- Kras (KRAS proto-oncogene, GTPase)
- Map2k1 (mitogen activated protein kinase kinase 1)
- Mapk1 (mitogen activated protein kinase 1)
- Nf1 (neurofibromin 1)
- Palb2 (partner and localizer of BRCA2)
- Pik3ca (phosphatidylinositol-4,5-bisphosphate 3-kinase, catalytic subunit alpha)
- Ptpn11 (protein tyrosine phosphatase, non-receptor type 11)
- Rad52 (RAD52 DNA repair protein)
- Rad54l (RAD54 like)
- Raf1 (Raf-1 proto-oncogene, serine/threonine kinase)
- Sdha (succinate dehydrogenase complex flavoprotein subunit A)
- Setd2 (SET domain containing 2, histone lysine methyltransferase)
- Tert (telomerase reverse transcriptase)
- Tp53 (tumor protein p53)
- Tsc1 (TSC complex subunit 1)
- Tsc2 (TSC complex subunit 2)

Identifier: DOID:0080829
Synonyms: benign glioma
Parent terms: is a cell type benign neoplasm; is a central nervous system benign neoplasm; is a Spinal Cord Neoplasms; is a Brain Neoplasms
Child terms with annotated genes: childhood low-grade glioma (20); benign ependymoma (2); pleomorphic xanthoastrocytoma (7); diffuse astrocytoma (1); ganglioglioma (2)
